Macaca assamensis: curated Gene Ontology annotations
Source: UniProt-GOA
Evidence codes: ISS sequence or structural similarity

P-body (cellular component, GO:0000932)
- TRIM5 (Tripartite motif-containing protein 5): located in, ISS

cytoplasm (cellular component, GO:0005737)
- TRIM5: located in, ISS

cytoplasmic ribonucleoprotein granule (cellular component, GO:0036464)
- TRIM5: located in, ISS

extracellular region (cellular component, GO:0005576)
- ASIP (Agouti-signaling protein): located in, ISS

nucleus (cellular component, GO:0005634)
- TRIM5: located in, ISS

pattern recognition receptor activity (molecular function, GO:0038187)
- TRIM5: enables, ISS

receptor antagonist activity (molecular function, GO:0048019)
- ASIP: enables, ISS

type 1 melanocortin receptor binding (molecular function, GO:0070996)
- ASIP: enables, ISS

ubiquitin-protein transferase activity (molecular function, GO:0004842)
- TRIM5: enables, ISS

activation of innate immune response (biological process, GO:0002218)
- TRIM5: involved in, ISS

melanin biosynthetic process (biological process, GO:0042438)
- ASIP: involved in, ISS

negative regulation of adenylate cyclase-activating G protein-coupled receptor signaling pathway (biological process, GO:0106072)
- ASIP: involved in, ISS

positive regulation of MAPK cascade (biological process, GO:0043410)
- TRIM5: involved in, ISS

positive regulation of canonical NF-kappaB signal transduction (biological process, GO:0043123)
- TRIM5: involved in, ISS

protein K63-linked ubiquitination (biological process, GO:0070534)
- TRIM5: involved in, ISS

regulation of lipopolysaccharide-mediated signaling pathway (biological process, GO:0031664)
- TRIM5: involved in, ISS
